Organism: Candida tropicalis MYA-3404
Source: Gene Ontology annotations
Aspect: biological process
Evidence codes: IEA electronic annotation

Genes annotated directly (2):
- PFY1 (profilin): acts upstream of or within, IEA
- SRV2 (adenylate cyclase-binding protein): acts upstream of or within, IEA

Further genes annotated to more specific terms (38):
- NIP100 (Nip100p)
- CTRG_00669 (uncharacterized protein)
- PPH21 (phosphoprotein phosphatase 2A catalytic subunit)
- TPD3 (protein phosphatase 2A structural subunit)
- DBF2 (serine/threonine-protein kinase)
- TUB4 (gamma-tubulin)
- BUD2 (Bud2p)
- SLA2 (Sla2p)
- SUR7 (Sur7p)
- MOB2 (Mob2p)
- SPA2 (Spa2p)
- CDC12 (septin)
- MYO5 (myosin 5)
- CDC10 (septin)
- BNI1 (formin)
- SPC98 (Spc98p)
- GIN4 (protein kinase)
- IQG1 (Iqg1p)
- NCE102 (Nce102p)
- KIP3 (tubulin-dependent ATPase)
- END3 (End3p)
- VRP1 (Vrp1p)
- BNR1 (Bnr1p)
- CTRG_00235 (F-actin-capping protein subunit beta)
- AGE3 (Age3p)
- ARP2 (actin-related protein 2)
- CTRG_05105 (uncharacterized protein)
- MYO2 (myosin 2)
- CDC11 (septin)
- CTRG_05899 (uncharacterized protein)
- ARC19 (Arc19p)
- MSS4 (1-phosphatidylinositol-4-phosphate 5-kinase)
- SLA1 (cytoskeletal protein-binding protein)
- MTW1 (MIND complex subunit)
- CTRG_00965 (uncharacterized protein)
- CTRG_02518 (uncharacterized protein)
- KIP1 (Kip1p)
- RSR1 (Ras family GTPase)

GO term: cytoskeleton organization
A process that is carried out at the cellular level which results in the assembly, arrangement of constituent parts, or disassembly of cytoskeletal structures.
Identifier: GO:0007010
Synonyms: cytoskeleton organisation
Parent terms: is a organelle organization
Child terms with annotated genes: microtubule cytoskeleton organization (11); actin cytoskeleton organization (20); cortical cytoskeleton organization (4); establishment or maintenance of cytoskeleton polarity (2); septin cytoskeleton organization (8)
